Gottschalkia acidurici 9a: curated Gene Ontology annotations
Source: UniProt-GOA
Evidence codes: IDA direct assay; ISS sequence or structural similarity

4 iron, 4 sulfur cluster binding (molecular function, GO:0051539)
- fdxA (4Fe-4S ferredoxin FdxA): enables, IDA PMID:7966291; enables, IDA PMID:9405040

electron transfer activity (molecular function, GO:0009055)
- fdxA: enables, ISS
